Phenotype: increased pancreatic alpha cell proliferation
Species: Mus musculus
Database: Mouse Genome Informatics, Mammalian Phenotype annotations of single-gene genotypes
Description: increase in the ability of the glucagon-producing cells of the islets of Langerhans in the endocrine pancreas to undergo expansion by cell division
Identifier: MP:0014109
Synonyms: increased glucagon-secreting cell proliferation; increased pancreatic A cell proliferation
Parent terms: is a increased cell proliferation; is a abnormal pancreatic alpha cell physiology

Genes whose perturbation gives this phenotype (2):
- Gcgr (glucagon receptor): Gcgr<tm1Mjch>/Gcgr<tm1Mjch> PMID:23160527; Gcgr<em2Smoc>/Gcgr<em2Smoc> PMID:32677665
- Pcsk2 (proprotein convertase subtilisin/kexin type 2): Pcsk2<tm1Dfs>/Pcsk2<tm1Dfs> PMID:12933680
